Organism: Bos taurus
Source: Gene Ontology annotations
Aspect: biological process
Evidence codes: IEA electronic annotation

Genes annotated directly (1):
- CSF1R (colony stimulating factor 1 receptor): involved in, IEA

Further genes annotated to more specific terms (59):
SLC4A2, GATA3, CSF3, DCSTAMP, GATA1, CAMK4, BAP1, NR3C1, IL15, TCTA, CSF1, QKI, TAL1, LYN, GATA2, LEF1, LBR, TFRC, BATF2, TRAF6, THOC5, ARID3C, SOCS1, IFNG, SH3PXD2A,
JAGN1, GAB2, CSF2, BMP4, RXRA, CD4, GPR183, MYH9, CCN4, IL31RA, TNFSF11, IL33R, CEBPE, OCSTAMP, BATF, UCP2, F2RL1, FAM174C, TYROBP, KIT, SRP54, IREB2, CEBPA, VPS54, SNX10,
NRROS, PRTN3, SIRT1, CD81, SBNO2, TNFRSF11A, KDM1A, IL4, FARP2

GO term: myeloid leukocyte differentiation
The process in which a relatively unspecialized myeloid precursor cell acquires the specialized features of any cell of the myeloid leukocyte lineage.
Identifier: GO:0002573
Synonyms: myeloid leucocyte differentiation
Parent terms: is a leukocyte differentiation; is a myeloid cell differentiation
Child terms with annotated genes: monocyte differentiation (5); macrophage differentiation (16); osteoclast differentiation (21); granulocyte differentiation (12); myeloid dendritic cell differentiation (6); mast cell differentiation (1); mature conventional dendritic cell differentiation (2)
